# crohn disease

Organism: Homo sapiens
Source: Harmonizome dataset GAD Gene-Disease Associations
Set type: disease
Association: gene-disease associations curated from genetic association studies
Measurement: genetic association by data aggregation from genome-wide association and other genetic association studies

An intestinal disease that involves inflammation located_in intestine. (Human Disease Ontology, DOID_8778)

Genes (66):
- CARINH (colitis associated IRF1 antisense regulator of intestinal homeostasis)
- MYO9B (myosin IXB)
- SBSPON (somatomedin B and thrombospondin type 1 domain containing)
- DEFB1 (defensin beta 1)
- PTPN22 (protein tyrosine phosphatase non-receptor type 22)
- PSMB10 (proteasome 20S subunit beta 10)
- LACC1 (laccase domain multifunctional purine nucleosidase 1)
- ZGPAT (zinc finger CCCH-type and G-patch domain containing)
- ABCB1 (ATP binding cassette subfamily B member 1)
- MTR (5-methyltetrahydrofolate-homocysteine methyltransferase)
- IL2RA (interleukin 2 receptor subunit alpha)
- IBD5 (inflammatory bowel disease 5)
- CCL2 (C-C motif chemokine ligand 2)
- NOD2 (nucleotide binding oligomerization domain containing 2)
- ATG16L1 (autophagy related 16 like 1)
- ERAP2 (endoplasmic reticulum aminopeptidase 2)
- ZMIZ1 (zinc finger MIZ-type containing 1)
- MTHFR (methylenetetrahydrofolate reductase)
- PPARG (peroxisome proliferator activated receptor gamma)
- ITLN1 (intelectin 1)
- FCGR3A (Fc gamma receptor IIIa)
- DENND1B (DENN domain containing 1B)
- GCKR (glucokinase regulator)
- NR3C1 (nuclear receptor subfamily 3 group C member 1)
- CLN3 (CLN3 lysosomal/endosomal transmembrane protein, battenin)
- TNF (tumor necrosis factor)
- BSN (bassoon presynaptic cytomatrix protein)
- NOD1 (nucleotide binding oligomerization domain containing 1)
- STAT3 (signal transducer and activator of transcription 3)
- SLC22A5 (solute carrier family 22 member 5)
- TNFRSF1B (TNF receptor superfamily member 1B)
- TYK2 (tyrosine kinase 2)
- TNFRSF1A (TNF receptor superfamily member 1A)
- IL10 (interleukin 10)
- UBE2L3 (ubiquitin conjugating enzyme E2 L3)
- IL23R (interleukin 23 receptor)
- MST1 (macrophage stimulating 1)
- FUT2 (fucosyltransferase 2 (H blood group))
- IL18RAP (interleukin 18 receptor accessory protein)
- TNFSF15 (TNF superfamily member 15)
- CARD9 (caspase recruitment domain family member 9)
- TMEM258 (transmembrane protein 258)
- SLC22A4 (solute carrier family 22 member 4)
- CDKAL1 (CDKAL1 threonylcarbamoyladenosine tRNA methylthiotransferase)
- SLC22A23 (solute carrier family 22 member 23)
- PUS10 (pseudouridine synthase 10)
- SP140 (SP140 nuclear body protein)
- THADA (THADA armadillo repeat containing)
- NELL1 (neural EGFL like 1)
- SMAD3 (SMAD family member 3)
- FASLG (Fas ligand)
- ZNF365 (zinc finger protein 365)
- PER3 (period circadian regulator 3)
- SCAMP3 (secretory carrier membrane protein 3)
- CASP9 (caspase 9)
- GPR65 (G protein-coupled receptor 65)
- PLCL1 (phospholipase C like 1 (inactive))
- IGHG1 (immunoglobulin heavy constant gamma 1 (G1m marker))
- BACH2 (BACH transcriptional regulator 2)
- NKX2-3 (NK2 homeobox 3)
- DNMT3A (DNA methyltransferase 3 alpha)
- CEP43 (centrosomal protein 43)
- DLG5 (discs large MAGUK scaffold protein 5)
- NKAP (NFKB activating protein)
- MTRR (5-methyltetrahydrofolate-homocysteine methyltransferase reductase)
- IL6 (interleukin 6)
